Delirium
Homo sapiens, Human Phenotype Ontology gene annotations

A state of sudden and severe confusion.

Identifier: HP:0031258
Synonyms: Altered consciousness or cognition
Parent terms: is a Confusion

Genes with this phenotype in their diseases (10):
- ALAD (aminolevulinate dehydratase): Porphyria due to ALA dehydratase deficiency (ORPHA:100924, occasional)
- DNMT1 (DNA methyltransferase 1): hereditary sensory neuropathy-deafness-dementia syndrome (OMIM:614116)
- FIG4 (FIG4 phosphoinositide 5-phosphatase): Bilateral parasagittal parieto-occipital polymicrogyria (ORPHA:208441, occasional); bilateral parasagittal parieto-occipital polymicrogyria (OMIM:612691, 2/6)
- MMACHC (metabolism of cobalamin associated C): Methylmalonic acidemia with homocystinuria, type cblC (ORPHA:79282, very rare); methylmalonic aciduria and homocystinuria type cblC (OMIM:277400)
- MT-TE (mitochondrially encoded tRNA glutamic acid): Myopathy and diabetes mellitus (ORPHA:2596, very rare)
- NAGS (N-acetylglutamate synthase): Hyperammonemia due to N-acetylglutamate synthase deficiency (ORPHA:927, very rare)
- OTC (ornithine transcarbamylase): Ornithine transcarbamylase deficiency (ORPHA:664, occasional)
- PRDX1 (peroxiredoxin 1): methylmalonic aciduria and homocystinuria type cblC (OMIM:277400)
- RYR1 (ryanodine receptor 1): Exercise-induced malignant hyperthermia (ORPHA:466650, occasional)
- SLC25A13 (solute carrier family 25 member 13): Citrullinemia type II (ORPHA:247585, frequent)
